Set: PMC4519954 F11
Species: Homo sapiens
Database: Enrichr library PFOCR Pathways 2023
Study: PMC4519954
Set type: genes read from a pathway figure of a published paper
Resource: https://pfocr.wikipathways.org/

Genes (20):
- AR (androgen receptor)
- BAD (BCL2 associated agonist of cell death)
- BTC (betacellulin)
- CBL (Cbl proto-oncogene)
- CRK (CRK proto-oncogene, adaptor protein)
- EGF (epidermal growth factor)
- EGFR (epidermal growth factor receptor)
- ERBB2 (erb-b2 receptor tyrosine kinase 2)
- ERBB3 (erb-b2 receptor tyrosine kinase 3)
- ERBB4 (erb-b2 receptor tyrosine kinase 4)
- GRB2 (growth factor receptor bound protein 2)
- HBEGF (heparin binding EGF like growth factor)
- JUN (Jun proto-oncogene, AP-1 transcription factor subunit)
- MTOR (mechanistic target of rapamycin kinase)
- MYC (MYC proto-oncogene, bHLH transcription factor)
- NRG1 (neuregulin 1)
- NRG2 (neuregulin 2)
- NRG3 (neuregulin 3)
- NRG4 (neuregulin 4)
- SHE (Src homology 2 domain containing E)
